Set: JHH-4
Species: Homo sapiens
Database: Enrichr library DepMap CRISPR GeneDependency CellLines 2023
Set type: genes whose CRISPR knockout reduces the fitness of a cancer cell line
Resource: https://depmap.org/

Genes (281):
EIF4H NISCH NDUFA8 NDUFS7 FOXC2 ITGAV AGAP9 COQ2 OR5L2 SAMD4B GOLGA6D METTL15 MARK2 MT2A PRRC2A TACC3 MPV17L2 GOLGA6L6 NDUFA2 INTS10 OTUD5 MRPS17 TNPO1 COX4I1 FAF2
KEAP1 TRAF2 CUL2 ARHGEF5 PDE12 EFR3A UBA6 MATR3 TBL1XR1 GLRX5 OR6C6 MRPS6 INTS15 ADAM11 DOT1L CTNNB1 RAB11FIP4 PPY ATP5ME DHX30 UAP1 FBLIM1 NDUFB6 ARPC2 IER3
CTRB2 NXT1 AMBRA1 MRPL54 SETD5 WWTR1 CERS2 UBE2D4 NARS2 PRORP YME1L1 VAC14 DOLPP1 MRPL51 CDC25B ACSL3 FPGS CAND1 VPS4B SMARCA4 UFC1 ARHGAP29 GOT2 COX5B RFWD3
GOLGA8R CLK2 LAGE3 CEP131 PTK2 MRPL48 SFTA2 NPEPPS NDUFS1 CTDSPL2 OR10C1 MRPS15 RRP36 ALX3 MRPS25 NUTM2A MT1G HNRNPA1L2 ATP5PF NPB SDHA MRPS9 CRYGD UBR5 HOXC10
SLC25A5 IRF2BP2 GFM1 FARS2 DLST ZBTB7A NDUFA13 ZNF425 IFITM2 PTCD1 UBA5 MRPS26 ARID4B TBC1D10C METTL17 TUFM KIF2C CDH2 AURKAIP1 SH3BGRL3 RAB7A EIF5B MRPS18B AJM1 WDR26
ANKS3 HSBP1 GLUL ATXN10 OR4C46 ISCA1 FIG4 ASH1L OR10A4 TMEM242 TUBB4B VPS29 HECTD1 SIX1 SLC30A9 FERMT2 CTC1 MRPL24 MTERF3 NDUFB8 WAC UBE2A MRPL9 GJA3 LSM12
LRRC37B LCE1B NDUFA9 MED7 CROCC ILK PLEKHM1 LRRC37A2 BIRC6 NCKAP1 LST1 LGALS9B MRPL23 CTAGE9 HNF1B KLF16 RABL2A C9orf78 PIK3R4 CPAMD8 ELMO2 ANKS6 NUP58 CNN2 TSFM
TGFBRAP1 ACOT12 BCS1L TRIM17 ASNS TDP2 CTBP2 MRPL58 SETD2 KMT2A SDHB KRTAP5-3 DUXA NDUFB4 ATP5MG GCN1 LRRC57 PSMG1 MRPL1 H3C4 RASA4 KPNA6 ALG10B MRPL17 MRPL18
MRPL40 PNISR CTNNA1 TUBG2 COA5 FAM50A COXFA4 TEAD1 TADA2A CHD8 ERBB2 AHR AMY2A DNAJC19 NFE2L3 NDUFA6 MRPL52 KIF18B SPATA31A7 ZMIZ1 ERBB3 VPS54 RRAGA PRAMEF18 DICER1
H3-4 VCL NDUFB11 PAK2 RARS2 ITGB5 HNRNPA1 MRPS28 MIX23 OR4D1 COX6C TRMT10C CYFIP1 UTP14A EIF2AK4 HSD17B10 ZFX PGM3 ARHGEF7 MRPL28 CTDNEP1 EIF5AL1 TMX2 LIAS VPS52
JTB RAB6A QRSL1 SSBP1 DNAJA1 PKN2 EMC4 STK11 VPS16 CNOT9 MBTPS2 MAP1LC3B GOLGA8N JAG1 GATB EXOC8 UBE2V1 ATP5PO TM2D3 SNRNP48 RBSN MRPL16 KCTD10 TXNRD1 ZNF468
H3-3B GLMN DLD ARHGAP11A COA6 TRUB2
